GOBP_POSITIVE_REGULATION_OF_DNA_TEMPLATED_TRANSCRIPTION_ELONGATION
Mus musculus, MSigDB 2026.2.Mm, GO biological process

positive regulation of DNA-templated transcription, elongation

Exact source: GO:0032786

Members (65):
Aff1, Brd4, Btbd18, Cbx7, Ccnk, Ccnt1, Ccnt2, Cdc73, Cdk12, Cdk13, Cdk7, Cdk9, Ctnnb1, Dab2, Eapp, Ell, Ell2, Ell3, Ercc6, Gm20517, Gtf2f1, Ikzf1, Kat7, Ldb1, Map2k1,
Med1, Med10, Med11, Med14, Med15, Med16, Med17, Med18, Med19, Med21, Med22, Med23, Med24, Med25, Med26, Med27, Med28, Med29, Med30, Med31, Med4, Med6, Med7, Med8, Med9,
Ncbp1, Ncbp2, Parp1, Ppp1ca, Ppp1r10, Pwwp2a, Pwwp2b, Scaf8, Supt4a, Supt4b, Supt5, Tex24, Tox4, Wdr82, Zmynd8
